Structure: palate mesenchyme
Species: Mus musculus
Database: Alliance of Genome Resources curated wild-type expression
Identifier: EMAPA:32811
Parent terms: is a oral region mesenchyme; part of secondary palate
Child terms with annotated genes: hard palate mesenchyme (1)
Aspect: anatomical structure

Genes expressed here (27):
- Ephb1 (Eph receptor B1): (TS24, RNA in situ) PMID:26941654
- Zeb2 (zinc finger E-box binding homeobox 2): (TS24, RNA in situ) PMID:22350174
- Rad54b (RAD54 homolog B (S. cerevisiae)): (TS24, immunohistochemistry) PMID:28232668
- Bmp5 (bone morphogenetic protein 5): (TS24, RNA in situ) PMID:10716617
- Six2 (sine oculis-related homeobox 2): (TS24, immunohistochemistry) PMID:31765609
- Anp32b (acidic nuclear phosphoprotein 32 family member B): (TS25, immunohistochemistry) PMID:14703996; (TS24, immunohistochemistry) PMID:14703996
- Nr3c1 (nuclear receptor subfamily 3, group C, member 1): (TS24, immunohistochemistry) PMID:8274408
- Bmp4 (bone morphogenetic protein 4): (TS24, RNA in situ) PMID:10716617
- Vim (vimentin): (TS24, immunohistochemistry) PMID:18192284
- Efnb2 (ephrin B2): (TS24, RNA in situ) PMID:26941654
- Zeb1 (zinc finger E-box binding homeobox 1): (TS24, RNA in situ) PMID:22350174; (TS24, immunohistochemistry) PMID:18192284
- Fgf7 (fibroblast growth factor 7): (TS24, RNA in situ) PMID:7655084
- Epha1 (Eph receptor A1): (TS24, RNA in situ) PMID:26941654
- Epha8 (Eph receptor A8): (TS24, RNA in situ) PMID:26941654
- Loxl3 (lysyl oxidase-like 3): (TS24, immunohistochemistry) PMID:26307084
- Epha3 (Eph receptor A3): (TS24, RNA in situ) PMID:26941654
- Cyria (CYFIP related Rac1 interactor A): (TS24, immunohistochemistry) PMID:28232668
- Bmpr1a (bone morphogenetic protein receptor, type 1A): (TS24, RNA in situ) PMID:21185278
- Prrx1 (paired related homeobox 1): (TS24, immunohistochemistry) PMID:11747080
- Bmp2 (bone morphogenetic protein 2): (TS24, RNA in situ) PMID:10716617
- Bcl11b (B cell leukemia/lymphoma 11B): (TS24, immunohistochemistry) PMID:25511173
- Col5a2 (collagen, type V, alpha 2): (TS24, RNA in situ) PMID:1297453
- Ephb4 (Eph receptor B4): (TS24, RNA in situ) PMID:26941654
- Runx1 (runt related transcription factor 1): (TS24, RNA in situ) PMID:14516670
- Epha7 (Eph receptor A7): (TS24, RNA in situ) PMID:26941654
- Epha5 (Eph receptor A5): (TS24, RNA in situ) PMID:26941654
- Bnc2 (basonuclin zinc finger protein 2): (TS24, knock-in reporter) PMID:19706529; (TS24, immunohistochemistry) PMID:26923665
